FBXW7 (Homo sapiens): relations recorded in MSigDB transcription factor motif sets

FBXW7 has its expression controlled by AR; ATF2; ATP12A; CEBPA; CEBPB; CEBPD; CUX1; DBP; ESR1; FOXF2; GATA2; HLF; HNF4A; LEF1; MAX; MAZ; MEIS1; MYC; NFIL3; NR3C1; POU1F1; POU2F1; POU6F1; RORA; SMAD1.
FBXW7 has its expression controlled by STAT5A; STAT6; YY1; ZIC2.